Organism: Homo sapiens
Source: Enrichr library Jensen DISEASES
Set type: genes associated with a disease
Resource: http://diseases.jensenlab.org/

Genes (11):
WT1, FSHB, ELP4, ZNF274, MPPED1, BDNF, PRRG4, PAX6, LGR4, MPPED2, KDM2B

Gene list: WAGR syndrome
